GO Cellular Component Annotations 2023
Organism: Homo sapiens
Source: Harmonizome
curated annotations of genes with cellular components

## MPP7-DLG1-LIN7 complex
A heterotrimeric protein complex formed by the association of MMP7, DLG1 and either LIN7A or LIN7C; regulates the stability and localization of DLG1 to cell junctions. (Gene Ontology, GO_0097025)
Genes: CHAF1B, DLG1, LIN7A, LIN7B, LIN7C

## outer dense fiber
Structure or material found in the flagella of mammalian sperm that surrounds each of the nine microtubule doublets, giving a 9 + 9 + 2 arrangement rather than the 9 + 2 pattern usually seen. These dense fibers are stiff and noncontractile. (Gene Ontology, GO_0001520)
Genes: FLACC1, ODF1, CIMAP1A

## CERF complex
An ISWI complex that contains an ATPase subunit of the ISWI family (specifically SNF2L in mammals, which contain two ISWI homologs) and a CECR2 homolog. In mammals, CERF is involved in regulation of transcription from RNA polymerase II promoters. (Gene Ontology, GO_0090537)
Genes: CECR2, SMARCA1

## P-TEFb complex
A positive transcription elongation factor complex b that comprises two subunits; an example is the budding yeast complex containing Svg1p (also called Bur1p) and Bur2p. (Gene Ontology, GO_0070691)
Genes: CCNT1, CDK9

## NatC complex
A conserved complex that catalyzes the transfer of an acetyl group to the N-terminal residue of a protein acceptor molecule that has a Met-Ile, Met-Leu, Met-Trp, or Met-Phe N-terminus. In Saccharomyces the complex includes Mak3p, Mak10p, and Mak31p. (Gene Ontology, GO_0031417)
Genes: LSM8, NAA30, NAA35

## ISGF3 complex
Genes: IRF9, STAT1, STAT2

## WICH complex
An ISWI complex that contains an ATPase subunit of the ISWI family (specifically SNF2H in mammals, which contain two ISWI homologs) and WSTF (Williams Syndrome Transcription Factor). WICH plays roles in regulation of RNAP I and III transcription and in DNA replication and repair. (Gene Ontology, GO_0090535)
Genes: BAZ1B, SMARCA5

## PR-DUB complex
A multimeric protein complex that removes monoubiquitin from histone H2A. In Drosophila and mammals, the core of the complex is composed of Calypso/BAP1 and Asx/ASXL1, respectively. (Gene Ontology, GO_0035517)
Genes: ASXL1, ASXL2, ASXL3, RNF2

## LUBAC complex
A ubiquitin ligase complex that catalyzes linear head-to-tail polyubiquitin conjugation on its targets. In human the complex consists of RBCK1, RNF31 and SHARPIN, and has an MW of approximately 600 kDa, suggesting a heteromultimeric assembly of its subunits. LUBAC stands for Linear Ubiquitin Chain Assembly Complex. (Gene Ontology, GO_0071797)
Genes: RBCK1, RNF31, SHARPIN

## Rad6-Rad18 complex
Genes: RAD18

## EMILIN complex
Genes: EMILIN1, EMILIN2

## HULC complex
A ubiquitin-conjugating enzyme complex that contains two RING finger proteins, which have ubiquitin ligase activity, in addition to a protein with ubiquitin-conjugating enzyme activity; catalyzes the ubiquitination of histone H2B at lysine 119 (or the equivalent residue). In Schizosaccharomyces the subunits are Rhp1, Brl2/Rfp1 and Brl1/Rfp2. (Gene Ontology, GO_0033503)
Genes: RNF20, RNF40, UBE2A, UBE2B

## microvesicle
Genes: DEFB1, DEFB106A, PPFIA3

## NatB complex
A conserved complex that catalyzes the transfer of an acetyl group to the N-terminal residue of a protein acceptor molecule that has a Met-Glu, Met-Asp, Met-Asn, or Met-Met N-terminus. In Saccharomyces the complex includes Nat3p and Mdm20p. (Gene Ontology, GO_0031416)
Genes: NAA20, NAA25

## RSF complex
An ISWI complex that contains an ATPase subunit of the ISWI family (SNF2H in mammals) and an RSF1 homolog. It mediates nucleosome deposition and generates regularly spaced nucleosome arrays. In mammals, RSF is involved in regulation of transcription from RNA polymerase II promoters). (Gene Ontology, GO_0031213)
Genes: RSF1, SMARCA5

## NoRC complex
An ISWI complex that contains an ATPase subunit of the ISWI family (specifically SNF2H in mammals, which contain two ISWI homologs) and a Tip5 homolog. In mammals, NoRC is involved in regulation of transcription from RNAP I and RNA polymerase III promoters. (Gene Ontology, GO_0090536)
Genes: BAZ2A, SMARCA5

## CHRAC
An ISWI complex that contains an ATPase subunit of the ISWI family (SNF2H in mammals, Isw2 in S. cerevisiae), an ACF1 homolog, and additional small histone fold subunits (generally two of these, but Xenopus has only one and some additional non-conserved subunits). CHRAC plays roles in the regulation of RNA polymerase II transcription and in DNA replication and repair. (Gene Ontology, GO_0008623)
Genes: BAZ1A, CHRAC1, POLE3, SMARCA5

## eNoSc complex
Genes: RRP8, SIRT1, SUV39H1

## GINS complex
A heterotetrameric protein complex that associates with replication origins, where it is required for the initiation of DNA replication, and with replication forks. (Gene Ontology, GO_0000811)
Genes: GINS1, GINS2, GINS3, GINS4

## BCOR complex
Genes: BCOR

## NELF complex
A complex of five proteins, designated NELF-A, -B, -C, -D, and -E in human, that can physically associate with RNP polymerase II to induce transcriptional pausing. (Gene Ontology, GO_0032021)
Genes: NELFA, NELFB, NELFCD, NELFE

## MSL complex
A histone acetyltransferase complex that catalyzes the acetylation of a histone H4 lysine residue at position 16. In human, it contains the catalytic subunit MOF, and MSL1, MSL2 and MSL3. (Gene Ontology, GO_0072487)
Genes: KAT8, MSL1, MSL2, MSL3, MSL3B

## VCB complex
A protein complex that possesses ubiquitin ligase activity; the complex is usually pentameric; for example, in mammals the subunits are pVHL, elongin B, elongin C, cullin-2 (Cul2), and Rbx1. (Gene Ontology, GO_0030891)
Genes: ELOB, USP33

## XPC complex
A nucleotide-excision repair complex that is involved in damage sensing during global genome nucleotide excision repair (GG-NER). It is part of the pre-incision (or initial recognition) complex bound to sites of DNA damage. In human, it is composed of XPC, RAD23B and CETN2. (Gene Ontology, GO_0071942)
Genes: CETN2, RAD23B, XPC

## ACF complex
An ISWI complex that contains an ATPase subunit of the ISWI family (SNF2H in mammals, Isw2 in S. cerevisiae), an ACF1 homolog, and generally no other subunits, though Xenopus is an exception with a third non-conserved subunit. ACF plays roles in regulation of RNA polymerase II transcription and in DNA replication and repair. (Gene Ontology, GO_0016590)
Genes: BAZ1A, SMARCA5

## multimerin complex
Genes: MMRN1, MMRN2

## ERCC4-ERCC1 complex
A heterodimeric nucleotide-excision repair complex that has endonuclease activity specific for bubble structures characteristic of certain DNA lesions. The subunits are known as XPF/ERCC4 and ERCC1 in mammals, and Rad1p and Rad10p in S. cerevisiae. (Gene Ontology, GO_0070522)
Genes: ERCC1, ERCC4

## senescence-associated heterochromatin focus
A transcriptionally-silent heterochromatin structure present in senescent cells. Contains the condensed chromatin of one chromosome and is enriched for histone modifications. Thought to repress expression of proliferation-promoting genes. (Gene Ontology, GO_0035985)
Genes: CDKN2A, HMGA1, HMGA2

## postsynaptic recycling endosome
Genes: AKAP5, GRIPAP1, RAB11A, RAB4A, STX12, ZDHHC2

## interleukin-6 receptor complex
A hexameric protein complex consisting of two molecules each of interleukin-6, interleukin-6 receptor alpha chain, and gp-130. (Gene Ontology, GO_0005896)
Genes: IL6, IL6R, IL6ST

